Organism: Homo sapiens
Source: miEAA, NPInter mature

microRNAs (140):
- hsa-miR-103a-2-5p
- hsa-miR-107
- hsa-miR-1184
- hsa-miR-1207-3p
- hsa-miR-1227-3p
- hsa-miR-1252-5p
- hsa-miR-1253
- hsa-miR-125b-2-3p
- hsa-miR-1275
- hsa-miR-1283
- hsa-miR-1292-5p
- hsa-miR-1302
- hsa-miR-132-3p
- hsa-miR-1323
- hsa-miR-141-3p
- hsa-miR-144-3p
- hsa-miR-148b-3p
- hsa-miR-150-3p
- hsa-miR-16-1-3p
- hsa-miR-17-3p
- hsa-miR-1827
- hsa-miR-185-3p
- hsa-miR-186-3p
- hsa-miR-18a-3p
- hsa-miR-18b-5p
- hsa-miR-1914-3p
- hsa-miR-194-5p
- hsa-miR-196a-3p
- hsa-miR-1972
- hsa-miR-199a-5p
- hsa-miR-199b-5p
- hsa-miR-21-3p
- hsa-miR-2110
- hsa-miR-212-3p
- hsa-miR-214-3p
- hsa-miR-216a-3p
- hsa-miR-216b-5p
- hsa-miR-218-1-3p
- hsa-miR-25-3p
- hsa-miR-27a-3p
- hsa-miR-27b-3p
- hsa-miR-29a-3p
- hsa-miR-29b-2-5p
- hsa-miR-29c-3p
- hsa-miR-300
- hsa-miR-3065-3p
- hsa-miR-30c-1-3p
- hsa-miR-30c-2-3p
- hsa-miR-3125
- hsa-miR-3132
- hsa-miR-3135a
- hsa-miR-3138
- hsa-miR-3148
- hsa-miR-3151-5p
- hsa-miR-3154
- hsa-miR-3173-3p
- hsa-miR-3175
- hsa-miR-3179
- hsa-miR-3185
- hsa-miR-3188
- hsa-miR-32-3p
- hsa-miR-3202
- hsa-miR-324-3p
- hsa-miR-328-3p
- hsa-miR-338-3p
- hsa-miR-33a-3p
- hsa-miR-362-5p
- hsa-miR-363-3p
- hsa-miR-367-3p
- hsa-miR-369-3p
- hsa-miR-374a-3p
- hsa-miR-374b-3p
- hsa-miR-377-3p
- hsa-miR-381-3p
- hsa-miR-410-3p
- hsa-miR-4261
- hsa-miR-4270
- hsa-miR-4277
- hsa-miR-4282
- hsa-miR-4306
- hsa-miR-4310
- hsa-miR-4311
- hsa-miR-4325
- hsa-miR-4326
- hsa-miR-448
- hsa-miR-450b-3p
- hsa-miR-451a
- hsa-miR-455-3p
- hsa-miR-4644
- hsa-miR-4735-5p
- hsa-miR-485-3p
- hsa-miR-486-3p
- hsa-miR-491-3p
- hsa-miR-493-3p
- hsa-miR-495-3p
- hsa-miR-497-3p
- hsa-miR-501-3p
- hsa-miR-505-3p
- hsa-miR-513a-3p
- hsa-miR-513b-5p
- hsa-miR-513c-5p
- hsa-miR-514b-3p
- hsa-miR-515-3p
- hsa-miR-519e-3p
- hsa-miR-520a-3p
- hsa-miR-520c-3p
- hsa-miR-520d-3p
- hsa-miR-524-3p
- hsa-miR-525-3p
- hsa-miR-548a-3p
- hsa-miR-548c-3p
- hsa-miR-548e-3p
- hsa-miR-548f-3p
- hsa-miR-548k
- hsa-miR-548n
- hsa-miR-548o-3p
- hsa-miR-548t-5p
- hsa-miR-548v
- hsa-miR-548x-3p
- hsa-miR-570-3p
- hsa-miR-579-3p
- hsa-miR-593-3p
- hsa-miR-602
- hsa-miR-625-3p
- hsa-miR-627-5p
- hsa-miR-634
- hsa-miR-646
- hsa-miR-7-1-3p
- hsa-miR-7-2-3p
- hsa-miR-761
- hsa-miR-767-3p
- hsa-miR-769-3p
- hsa-miR-877-3p
- hsa-miR-885-3p
- hsa-miR-889-3p
- hsa-miR-9-5p
- hsa-miR-92a-1-5p
- hsa-miR-92b-3p
- hsa-miR-93-3p
- hsa-miR-939-5p

microRNA set: SETD5
